# map1lc3a

Organism: Homo sapiens
Source: Harmonizome dataset GeneRIF Biological Term Annotations
Set type: biological term
Association: gene-biological term associations from literature-supported statements describing functions of genes
Measurement: association by literature curation

microtubule-associated protein 1 light chain 3 alpha. MAP1A and MAP1B are microtubule-associated proteins which mediate the physical interactions between microtubules and components of the cytoskeleton. MAP1A and MAP1B each consist of a heavy chain subunit and multiple light chain subunits. The protein encoded by this gene is one of the light chain subunits and can associate with either MAP1A or MAP1B. Two transcript variants encoding different isoforms have been found for this gene. The expression of variant 1 is suppressed in many tumor cell lines, suggesting that may be involved in carcinogenesis. [provided by RefSeq, Feb 2012] (NCBI Entrez Gene Database, 84557)

Genes (2):
- MAP1LC3A (microtubule associated protein 1 light chain 3 alpha)
- MAP1LC3B (microtubule associated protein 1 light chain 3 beta)
